GO term: positive regulation of translation
Species: Drosophila melanogaster
Database: Gene Ontology annotations
Description: Any process that activates or increases the frequency, rate or extent of the chemical reactions and pathways resulting in the formation of proteins by the translation of mRNA or circRNA.
Identifier: GO:0045727
Synonyms: positive regulation of protein anabolism; positive regulation of protein biosynthesis; positive regulation of protein biosynthetic process; positive regulation of protein formation; positive regulation of protein synthesis; up regulation of protein biosynthetic process
Parent terms: is a regulation of translation; is a positive regulation of gene expression; is a positive regulation of protein metabolic process
Regulates: positively regulates translation
Child terms with annotated genes: positive regulation of translational elongation (1); positive regulation of translational termination (2); positive regulation of translational initiation (4); positive regulation of oskar mRNA translation (5); positive regulation of mitochondrial translation (5); positive regulation of cytoplasmic translation (5)
Aspect: biological process
Evidence codes: IBA biological aspect of ancestor; IDA direct assay; IEA electronic annotation; IGI genetic interaction; IMP mutant phenotype; TAS traceable author statement

Genes annotated directly (27):
- pAbp (poly(A) binding protein): involved in, TAS PMID:11700288; IGI with grk PMID:18082158
- png (pan gu): acts upstream of, IMP PMID:32573431
- Dp1 (Dodeca-satellite-binding protein 1): involved in, IDA PMID:17890223
- mxt (mextli): involved in, IMP PMID:23716590; IEA; IBA
- Polr3A (RNA polymerase III subunit A): involved in, IMP PMID:29186112
- hoip (hoi-polloi): involved in, IMP PMID:26293307
- waw (waclaw): involved in, IBA; IEA
- mTor (mechanistic Target of rapamycin): involved in, TAS
- Top3beta (Topoisomerase 3beta): involved in, IMP PMID:23912945
- eIF4E3 (eukaryotic translation initiation factor 4E3): involved in, IMP PMID:22833128
- vas (vasa): involved in, IMP PMID:19952109
- Dph5 (Diphthamide methyltransferase): involved in, IMP PMID:31828897
- pum (pumilio): involved in, TAS PMID:11700288
- Pi3K92E (Phosphatidylinositol 3-kinase 92E): involved in, IMP PMID:17371599
- Rheb (Ras homolog enriched in brain): involved in, IMP PMID:17371599
- CG5726 (uncharacterized protein): involved in, IEA
- Paip1 (Poly(A) binding protein interacting protein 1): involved in, IMP PMID:37543696; IEA
- CG4612 (uncharacterized protein): involved in, IDA PMID:26638074
- CG13124 (uncharacterized protein): involved in, IEA
- RNaseZ (Ribonuclease Z): involved in, IMP PMID:23867108
- Hrb27C (Heterogeneous nuclear ribonucleoprotein at 27C): involved in, IDA PMID:17890223
- PQBP1 (Poly-glutamine tract binding protein 1): involved in, IDA PMID:26002102
- tyf (twenty-four): involved in, IDA PMID:21331043
- orb2 (orb2): involved in, IDA PMID:26638074; IMP PMID:26638074
- bsf (bicoid stability factor): involved in, IMP PMID:26433064
- Fmr1 (Fragile X messenger ribonucleoprotein 1): involved in, IDA PMID:30115809; IBA
- Hrb98DE (Heterogeneous nuclear ribonucleoprotein at 98DE): involved in, IMP PMID:22453833

Genes annotated directly: involved in, IBA (5):
RpL5, La, Larp4B, larp, Upf3

Further genes annotated to more specific terms (19):
- eEF5 (eukaryotic translation elongation factor 5)
- CG4957 (uncharacterized protein)
- orb (oo18 RNA-binding protein)
- CG13458 (uncharacterized protein)
- CG31244 (uncharacterized protein)
- CG7857 (uncharacterized protein)
- aub (aubergine)
- pths (porthos)
- CNBP (CCHC-type zinc finger nucleic acid binding protein)
- JMJD4 (Jumonji domain containing 4)
- CG11679 (uncharacterized protein)
- bru1 (bruno 1)
- Tcs3 (Threonyl-carbamoyl synthesis 3)
- Mkrn1 (Makorin 1)
- spoon (spoonbill)
- bol (boule)
- lark (lark)
- CG7849 (uncharacterized protein)
- HemK2 (HemK methyltransferase 2)
